Set: ptpn3
Organism: Homo sapiens
Source: Harmonizome dataset GeneRIF Biological Term Annotations
Set type: biological term
Association: gene-biological term associations from literature-supported statements describing functions of genes
Measurement: association by literature curation
protein tyrosine phosphatase, non-receptor type 3. The protein encoded by this gene is a member of the protein tyrosine phosphatase (PTP) family. PTPs are known to be signaling molecules that regulate a variety of cellular processes including cell growth, differentiation, mitotic cycle, and oncogenic transformation. This protein contains a C-terminal PTP domain and an N-terminal domain homologous to the band 4.1 superfamily of cytoskeletal-associated proteins. P97, a cell cycle regulator involved in a variety of membrane related functions, has been shown to be a substrate of this PTP. This PTP was also found to interact with, and be regulated by adaptor protein 14-3-3 beta. Several alternatively spliced transcript variants encoding different isoforms have been found for this gene. [provided by RefSeq, Feb 2009] (NCBI Entrez Gene Database, 5774)

Genes (2):
ALK, PTPN3
